GO term: cardiac neuron differentiation
Species: Rattus norvegicus
Database: Gene Ontology annotations
Description: The process in which a relatively unspecialized cell acquires specialized features of a neuron of the heart.
Identifier: GO:0060945
Synonyms: heart neuron differentiation
Parent terms: is a cardiocyte differentiation; is a peripheral nervous system neuron differentiation; part of autonomic nervous system development
Aspect: biological process
Evidence codes: IMP mutant phenotype

Genes annotated directly (1):
- Vcam1 (vascular cell adhesion molecule 1): involved in, IMP PMID:12486170
